Organism: Danio rerio
Source: Alliance of Genome Resources disease annotations
Evidence codes: IEA electronic annotation

Associated genes (1):
- vps51 (VPS51 subunit of GARP complex): implicated via orthology, IEA based on VPS51 (Hsa)

Disease: pontocerebellar hypoplasia type 13
A pontocerebellar hypoplasia characterized by global developmental delay, impaired intellectual development with absent speech, microcephaly, and progressive atrophy of the cerebellar vermis and brainstem that has material basis in homozygous or compound heterozygous mutation in the VPS51 gene on chromosome 11q13.1.
Identifier: DOID:0112332
Synonyms: PCH13; VPS51-related condition
Parent terms: is a autosomal recessive disease; is a pontocerebellar hypoplasia
